PMC10363146-41598 2023 38681 MOESM1 ESM.pdf-481-SOX7 SOX7
Homo sapiens, Enrichr library Rummagene transcription factors

Study: PMC10363146
Set type: gene sets mined from supplementary tables of open-access papers
Resource: https://rummagene.com/

Genes (26):
FNBP4, MMP11, UGT3A1, PCDHGA12, FAM114A2, PRF1, DCAF12, ZNF558, PFKFB1, CLEC2D, ZNF557, RAB33B, PPP1R16B, GNB4, SLC1A5, GRM4, SAA2, SAA1, ECE1, SETX, PTDSS1, SAMD3, TMEFF2, UGT3A2, CD247,
SLC38A5
